15374961-TableS2
Homo sapiens, Harmonizome dataset GeneSigDB Published Gene Signatures

Study: PMID:15374961
Link: http://genesigdb.org/genesigdb/signaturedetail.jsp?signatureId=15374961-TableS2
Set type: PubMedID
Association: gene-PubMedID associations by PubMedID of publication reporting gene signature
Measurement: association by data aggregation

Genes (479):
ABCC3, ACSL1, ACTA2, ACTN1, ADAM12, ADAM8, ADAMTS1, ADAMTS2, ADCY2, ADCY8, ADM, AHNAK2, AHR, AKAP12, AKR1C3, ALOX5, ALOX5AP, AMER2, ANGPT2, ANGPTL4, ANKS1B, ANTXR2, ANXA1, ANXA2, ANXA2P2,
APC2, ARL4C, ARPP21, ARSD, ASPM, ASS1, ATF3, ATP2B2, ATP8A2, AURKB, BCAN, BCAT1, BCL11A, BCL2A1, BCL3, BGN, BHLHE40, BIRC5, BMP2, BUB1B, C1orf162, C1QL1, C1QTNF4, C1R, C1S,
C5AR1, C7, CA12, CACNA1E, CALCRL, CALN1, CAMK4, CAPG, CARNS1, CAV1, CAV2, CAVIN1, CBLN2, CBR1, CBS, CCDC85A, CCL2, CCNB1, CD14, CD163, CD58, CDC20, CDCA7, CDCA7L, CDK1,
CDK6, CDKN3, CELF4, CEMIP, CEMIP2, CENPF, CENPK, CENPU, CFB, CFD, CFI, CHRM1, CKS2, CLIC1, CNTN3, COBLL1, COL12A1, COL1A1, COL1A2, COL3A1, COL5A1, COL5A2, COL6A2, COL6A3, COL8A1,
COL8A2, COL9A3, CP, CPLX1, CPLX2, CRB1, CRNDE, CRTAC1, CRYBG1, CSDC2, CSMD1, CSTA, CTHRC1, CTSC, CTSZ, CXADR, CXCL14, CXCL2, CXCL8, CXCR4, CYP1B1, CYTOR, DAAM2, DCN, DDX17,
DLG2, DLGAP1, DLL3, DPYD, DRAM1, DSCAML1, DTL, DTNA, DYNLT3, ECT2, EDNRB, EFEMP2, EGR1, ELAVL2, EMP3, ENHO, ENPP2, EPCIP, EPHA3, EVA1C, F11R, F13A1, FAM110B, FAM20C, FBLN1,
FBLN2, FBXW7, FCGR2B, FCGR2C, FCGR3B, FERMT1, FGF12, FHL2, FKBP1B, FKBP9P1, FLRT1, FN1, FNDC3B, FOXM1, FRY, FRZB, FSTL1, FSTL5, FUCA1, FXYD1, FXYD5, FXYD7, G0S2, GABRA1, GABRB2,
GABRB3, GALNT13, GAS2L3, GBP1, GBP3, GDF15, GJC1, GLRB, GOLIM4, GPNMB, GPX8, GRAMD2B, GSAP, H19, HDAC4, HEY2, HHATL, HILPDA, HK2, HMGN5, HMOX1, HOXB2, HOXB3, HOXD10, HS3ST2,
HS3ST4, HTATIP2, ICAM1, ID4, IER5L, IGF2, IGF2BP2, IGFBP2, IGFBP4, IGFBP6, IL13RA2, IL1R1, IL1R2, IL7R, INS-IGF2, IQGAP1, ISLR, ITGA1, ITGA2, ITGB5, JPH3, JPH4, KCNIP3, KCNJ9, KCNN2,
KCNN3, KCNQ5, KIF20A, KIF4A, KLHDC8A, KLRC1, KLRC3, KSR2, LAMB1, LATS2, LDHA, LGALS1, LGALS3, LHX2, LIF, LITAF, LOX, LOXL2, LRP1B, LRP4, LTBP2, LUM, LY96, LYZ, MAFF,
MAL2, MAN1C1, MAP4, MAPT, MARCKS, MCM2, MCM5, MCUB, MEG3, MELK, MET, METRNL, MGAT4C, MGP, MICAL2, MICALL2, MIR21, MIR568, MMP9, MN1, MOXD1, MRC2, MS4A6A, MTHFD2, MX1,
MYL9, MYLK, MYO16, MYOF, NALCN, NAMPT, NAPB, NAPSB, NCAM1, NCF2, NDRG2, NEAT1, NEGR1, NEK2, NET1, NFKBIZ, NGEF, NID2, NKAIN4, NMB, NNMT, NPNT, NPTX2, NR2F2, NRG3,
NRN1, NRP1, NRSN1, NTRK2, NUAK1, NUSAP1, OCIAD2, OSBPL11, OSMR, P2RY12, P4HA2, PABPC1L, PACSIN1, PBK, PCLAF, PCP4, PDE1A, PDE4DIP, PDE8B, PDLIM1, PDLIM3, PDLIM4, PEX5L, PHLDA2, PIMREG,
PKIB, PLA2G5, PLAT, PLAU, PLAUR, PLBD1, PLIN2, PLP2, POGLUT3, PPP1R3B, PRC1, PRPS2, PRRT1, PRSS23, PTGFRN, PTPN5, PTTG1, PTX3, RAB11FIP4, RAB15, RAB34, RAB3C, RASGRF2, RASL10A, RASSF4,
RBFOX3, RBMS1, RBP1, RCAN1, RCAN2, RDH10, REPS2, RGS4, RHOJ, RIMS1, RNASE1, RND2, RNF135, RNU1-1, RPA3, RRM2, RUNX1, RYR3, S100A11, S100A11P1, S100A4, S100A8, SAT1, SCG3, SCN2A,
SCN2B, SCN3A, SECTM1, SEL1L3, SEMA3C, SEPTIN6, SERPINA1, SERPINA3, SERPINE1, SERPINF1, SERPING1, SHC1, SKAP2, SLC15A2, SLC16A10, SLC16A3, SLC24A3, SLC25A24, SLC2A10, SLC2A3, SLC4A4, SLC60A1, SLC7A1, SLIT2, SMOC1,
SNCA, SNX10, SOCS3, SORBS1, SORBS2, SPHKAP, SPOCD1, SPON1, SPP1, SPX, SQOR, SRGN, SSX2IP, STAB1, STAT6, STEAP3, STOX1, STX1B, STXBP5, STXBP6, SV2B, SVOP, SYN2, SYNPO, SYNPR,
SYT13, SYT4, TACC3, TAGLN, TAGLN2, TCIRG1, TENT5A, TGFBI, TGIF1, TGM2, THBD, THBS1, THRA, TIMP1, TIMP3, TJP2, TM4SF1, TMEM100, TMEM130, TMSB10, TMSB15A, TMT1B, TNFAIP3, TNFAIP8, TOP2A,
TOX, TPBG, TPM2, TPX2, TTC9B, TUBB6, TYMS, UACA, UBE2C, UBE2QL1, UBE2T, UNC5A, UPP1, UST, VCAN, VEGFA, VSIG4, WEE1, XAF1, ZBTB20, ZDHHC22, ZEB1, ZHX2, ZMYND11, ZNF367,
ZNF488, ZNF711, ZNF766, ZWINT
